Organism: Danio rerio
Source: FishEnrichr library GO Biological Process 2018
Set type: genes annotated to a Gene Ontology biological process

Genes (49):
- cav2 (caveolin 2)
- abca5 (ATP binding cassette subfamily A member 5)
- abca2 (ATP binding cassette subfamily A member 2)
- abca7 (ATP binding cassette subfamily A member 7)
- LOC100334356 (solute carrier organic anion transporter family member 1C1-like)
- myo5b (myosin VB)
- slco1c1 (solute carrier organic anion transporter family, member 1C1)
- cptp (ceramide-1-phosphate transfer protein)
- slco1f1 (solute carrier organic anion transporter family, member 1F1)
- prelid1a (PRELI domain containing 1a)
- gltpb (glycolipid transfer protein b)
- cav3 (caveolin 3)
- mfsd2ab (MFSD2 lysolipid transporter A, lysophospholipid b)
- mttp (microsomal triglyceride transfer protein)
- mfsd2aa (MFSD2 lysolipid transporter A, lysophospholipid a)
- cav4a (caveolin 4a)
- prelid1b (PRELI domain containing 1b)
- slc10a2 (solute carrier family 10 member 2)
- pctp (phosphatidylcholine transfer protein)
- slco1f4 (solute carrier organic anion transporter family, member 1F4)
- stard7 (StAR related lipid transfer domain containing 7)
- abca12 (ATP binding cassette subfamily A member 12)
- npc1 (Niemann-Pick disease, type C1)
- cert1a (ceramide transporter 1a)
- abca3b (ATP binding cassette subfamily A member 3b)
- prelid3a (PRELI domain containing 3A)
- abca1b (ATP binding cassette subfamily A member 1b)
- stard14 (START domain containing 14)
- plekha8 (pleckstrin homology domain containing A8)
- abca1a (ATP binding cassette subfamily A member 1a)
- abca4b (ATP binding cassette subfamily A member 4b)
- vps18 (VPS18 core subunit of CORVET and HOPS complexes)
- abca4a (ATP binding cassette subfamily A member 4a)
- cav4b (caveolin 4b)
- si:dkeyp-110e4
- osbpl5 (oxysterol binding protein-like 5)
- si:ch73-269m23
- cav1 (caveolin 1)
- slc51a (solute carrier family 51 member A)
- cert1b (ceramide transporter 1b)
- slco1d1 (solute carrier organic anion transporter family, member 1D1)
- gltpd2b (glycolipid transfer protein domain containing 2b)
- plekha3 (pleckstrin homology domain containing, family A (phosphoinositide binding specific) member 3)
- prelid3b (PRELI domain containing 3)
- slco1e1 (solute carrier organic anion transporter family, member 1E1)
- slco2b1 (solute carrier organic anion transporter family, member 2B1)
- slco1f2 (solute carrier organic anion transporter family, member 1F2)
- slc10a4 (solute carrier family 10 member 4)
- slc10a1 (solute carrier family 10 member 1)

Gene set: lipid transport (GO:0006869)
